overriding
Homo sapiens, Harmonizome dataset GeneRIF Biological Term Annotations

Set type: biological term
Association: gene-biological term associations from literature-supported statements describing functions of genes
Measurement: association by literature curation

Genes (16):
- PFKFB2 (6-phosphofructo-2-kinase/fructose-2,6-biphosphatase 2)
- GCK (glucokinase)
- EMSY (EMSY transcriptional repressor, BRCA2 interacting)
- SNCG (synuclein gamma)
- CCNG1 (cyclin G1)
- ADRB2 (adrenoceptor beta 2)
- TP53 (tumor protein p53)
- PFKFB3 (6-phosphofructo-2-kinase/fructose-2,6-biphosphatase 3)
- APOC3 (apolipoprotein C3)
- INS (insulin)
- BRCA2 (BRCA2 DNA repair associated)
- HBB (hemoglobin subunit beta)
- RAD51 (RAD51 recombinase)
- CCNB1 (cyclin B1)
- NFE4 (nuclear factor, erythroid 4)
- MDM2 (MDM2 proto-oncogene)
